# ep300

Organism: Homo sapiens
Source: Harmonizome dataset GeneRIF Biological Term Annotations
Set type: biological term
Association: gene-biological term associations from literature-supported statements describing functions of genes
Measurement: association by literature curation

E1A binding protein p300. This gene encodes the adenovirus E1A-associated cellular p300 transcriptional co-activator protein. It functions as histone acetyltransferase that regulates transcription via chromatin remodeling and is important in the processes of cell proliferation and differentiation. It mediates cAMP-gene regulation by binding specifically to phosphorylated CREB protein. This gene has also been identified as a co-activator of HIF1A (hypoxia-inducible factor 1 alpha), and thus plays a role in the stimulation of hypoxia-induced genes such as VEGF. Defects in this gene are a cause of Rubinstein-Taybi syndrome and may also play a role in epithelial cancer. [provided by RefSeq, Jul 2008] (NCBI Entrez Gene Database, 2033)

Genes (9):
- CREBBP (CREB binding lysine acetyltransferase)
- EP300 (EP300 lysine acetyltransferase)
- HSF1 (heat shock transcription factor 1)
- KAT2B (lysine acetyltransferase 2B)
- PPARGC1A (PPARG coactivator 1 alpha)
- PPARGC1B (PPARG coactivator 1 beta)
- TP53 (tumor protein p53)
- TTC5 (tetratricopeptide repeat domain 5)
- ZKSCAN4 (zinc finger with KRAB and SCAN domains 4)
